Decreased fertility in females
Homo sapiens, DisGeNET, all sources

UMLS: C0151639
Class: Finding

Score 0.1 to 0.3 (23):
NR0B1, BLM, CYB5A, CYP11B1, CYP17A1, NR5A1, GALT, GATA4, HSD3B2, MAP3K1, MEN1, POR, SOX9, SRY, VAMP7, WT1, AIP, AGPAT2, ZFPM2, BSCL2, WWOX, DMRT3, CDH23
